Organism: Homo sapiens
Source: TFLink, small- and large-scale evidence

Targets (433):
ATF3, ZNF143, SAMD9L, CTNNB1, ZWILCH, TATDN3, NDUFS2, POLR2A, H3C15, ADARB1, VGF, EEF1AKMT4, SRSF2, STRIP1, UQCRC2, EIF4A2, COX20, TOB1, EOGT, MRPL39, CALR, RPS24, PIK3R3, EHD1, PLEKHM3,
ZNF689, RPL37A, SS18, SLC27A5, REV3L, SDC4, SUGP1, HMGN2, MAU2, C16orf46, RPL15, CIRBP, EIF1, NXF1, PABPC1, ID2, MBTPS2, MRPL48, MAF1, CYTH2, GABPB2, UFL1, PDE6D, RPS18, ZNF596,
NSL1, RBL1, TYW2, TYW5, MTRFR, THEM4, ZBTB45, PIEZO1, RPS20, KMT5B, ARL15, HSP90AA1, EXT1, GTF2H4, ZSCAN31, SLC4A1AP, WDR74, DNAJA1, AMD1, PPP5D1P, BEX4, SOCS3, JSRP1, CALM2, PPP1R10,
CCDC144NL, AK2, VARS2, CCDC80, RPS2, SQSTM1, RPS7, H3C1, AFF1, SRSF6, TIGD5, CALM1, TUBB4B, MAT2A, MCU, G3BP1, HSP90AB1, MARCHF7, SLC25A4, SERPINB9, POLDIP3, COX16, NPM1, MRPL30, SLC35A3,
VTI1A, HSPA1B, GNG4, MFSD11, FOS, HP1BP3, APTX, EGR1, RPL12, HOMER1, OPLAH, AP1G1, ANXA2, TMA16, RCOR3, C17orf75, SYT7, FAM53C, PSMC3, AJUBA, DEPP1, RPL10, SH2B1, MKNK2, ATP1B2,
C6orf89, DHX30, GLUL, ALG3, SNRNP27, KMT2A, HERPUD1, MAG, HSPA1A, GTF3C6, DUSP1, RPL35, CYCS, ING1, RPSA, MRPL13, SELENOP, HSPA1L, MITD1, SENP6, KCTD9, CARS2, TVP23B, IMPACT, WSB1,
JUNB, LDHA, EEF1AKMT4-ECE2, C12orf57, CEP95, RPS3A, H2AZ1, THRB, RPS9, UBC, SSBP2, DIP2A, DHRSX, RBBP4, RPLP0, MPLKIP, NUSAP1, VPS52, LRSAM1, SFXN3, H2AC4, NBPF12, UBE3B, PABPC4, SLC9A1,
EFCAB7, SLC16A1, DDX3X, C19orf38, RPL36, MIA3, ATAD2, ZBTB4, SAV1, NRIP3, FBXL13, SPDYC, OAZ1, CDC42SE1, DNAJB1, ZC3H12A, UBE2S, ID1, PRKAR1B, TCF3, CA8, GPANK1, FOSB, SLC13A3, LZIC,
SRSF3, SELENBP1, BRD2, UBB, OIP5, EGFL7, NOL7, H2BC11, H2BC4, SOCS1, ATF7IP2, TULP2, MRPS18B, TTI2, KLF6, RPL18, GPSM3, SHARPIN, DYNC1LI1, PRDX2, EIF5, USPL1, UAP1, ODC1, EEF1A1,
TNPO3, CCDC8, SLX9, MYC, RPLP1, ARPC5L, CSKMT, ACTG1, SEC13, ATF5, AZIN1, SFTA2, FSCN1, BTG1, RPS12, SPHK2, MIDN, DNAJB4, TIMM50, LRP6, RPL11, ATF4, KCTD10, RRM2, ZDHHC6,
PRMT1, KDM4B, H2AX, CBX5, TUBA1B, FASN, SUPT7L, IFRD1, ITPR1, ASAP3, LBH, C11orf98, DDX5, PACSIN2, RPL22L1, GFI1B, MAFA, NASP, JPT1, EPC1, PTPN7, TSC1, SUGCT, TMPO, H2BC17,
CENPP, HNRNPA1, TRAF7, NEU3, SFPQ, MAIP1, SPTAN1, FTL, UBIAD1, CEBPB, SMG8, LSM10, GDI1, TUBB2A, H2AC11, PNPLA1, TMED1, IER5, TNRC6C, RPL38, RPL24, TFAP2A, ACTB, GTF3C5, PSMG3,
DDR1, SEC14L1, HES1, CCNI, CLASRP, NDUFS7, GEMIN6, UBE2D3, CRYBG2, JUND, RPS26, TANK, SLC25A5, BMS1, RPL10A, CCN1, VIM, REN, RGS2, SGK1, TUBA1C, BTBD1, KDM5C, PLXNA3, SLC3A2,
RPS3, CSNK2B, TMEM14B, MCL1, H3-3A, POLR3D, SNAI1, CLASP1, MTF2, EEF1D, CSRP1, POU2F3, TMSB4X, CHCHD7, RPS6, CLPX, IL4I1, PTPN21, RTF1, TUBB3, RPL28, RPS27, NLRP1, MTBP, JARID2,
GOLGA3, HUS1, HEMK1, SRSF7, PRDX1, H4C1, IER3, PPP1R15A, RPL13, RPS8, SKP1, MYLIP, PTGER3, GADD45G, ITGB3BP, H2AC6, EEF2, H2BC18, TPI1, IPPK, FUS, DDIT3, SLC20A1, RPS5, NCKAP5L,
ZFP36, C19orf48P, GADD45B, NUP62, SAR1B, CEBPA, H1-4, PPT1, SLC25A6, CALM3, PLAG1, VDAC2, H1-10, CCNG2, ADAT2, CPNE2, NSD1, ZSWIM6, COPS7B, TSLIG1, RADIL, RIN3, NPL, CDKN1A, RPL4,
BRWD1, TRDMT1, TAF4, TNFSF9, ZC3H6, TFRC, ECE2, BRPF3, SEC24C, PPIA, RFPL4B, BAIAP2, NKIRAS1, MBD6, NOL8, GTF2B, EIF2D, RPL29, CCDC97, PIM3, NAGLU, PEX3, SAT1, RIPK1, RPL3,
CCDC136, NOSIP, AZIN2, NMNAT1, RPL8, TMSB10, ZNF518A, CDCA2

Transcription factor: GTF2A2 (general transcription factor IIA subunit 2)
